RYK (receptor like tyrosine kinase)
Homo sapiens, KEA3, HIPPIE library

Content: binding partners from HIPPIE

Interacting proteins (79):
ABI1, AGK, AIFM1, APLP2, CD276, CDC37, CDH2, CDH5, CDHR1, CDK1, CELSR1, CELSR2, CELSR3, CFTR, CNNM2, CNNM3, CTNNA1, CTNNB1, CYFIP1, DCHS1, DSC2, DSC3, DSG2, DYNC1H1, ELAVL1,
EPHA4, EPHB2, EPHB3, FAT3, FAT4, FREM2, FZD8, ITM2B, ITM2C, KLK3, MAPK1, MAPK3, MIB1, MOV10, NCKAP1, NOMO3, NPM1, NRP2, NUP93, NXF1, OSGEP, PARP1, PCDH20, PCDH7, PCDH9,
PCDHGA11, PCNA, PPM1B, PPP3CA, PRKDC, PTK7, PTPRF, PTPRR, PTPRS, PVR, RHOT2, SHMT2, SLC39A5, ST13, TFRC, TIMM50, TMED10, TMEM59, TNFSF8, TP53, TRAP1, VIM, VPS26A, VPS35, WASF1,
WASF2, WASF3, WNT1, WNT3A
